Phenotype: Partial duplication of the distal phalanx of the hallux
Species: Homo sapiens
Database: Human Phenotype Ontology gene annotations
Identifier: HP:0010097
Synonyms: Bifid distal phalanx of hallux; Notched outermost bone of big toe; Partial duplication of the outermost bone of big toe
Parent terms: is a Duplication of the distal phalanx of the hallux; is a Partial duplication of the phalanges of the hallux

Genes with this phenotype in their diseases (1):
- CANT1 (calcium activated nucleotidase 1): Desbuquois dysplasia 1 (OMIM:251450)
